# Germinal center B cell, Tonsil

Organism: Homo sapiens
Source: CellMarker 2.0
Tissue: Tonsil
Condition: normal

Marker genes (4):
- AICDA (activation induced cytidine deaminase): experiment (PMID 32194545)
- CD9 (CD9 molecule): experiment (PMID 23291167)
- CD81 (CD81 molecule): experiment (PMID 32194545)
- MKI67 (marker of proliferation Ki-67): experiment (PMID 32194545)

Cell Ontology: CL:0000844
Papers: CD9 is a novel marker for plasma cell precursors in human germinal centers. Biochemical and biophysical research communications 2013 (PMID 23291167) | FB5P-seq: FACS-Based 8-Prime End Single-Cell RNA-seq for Integrative Analysis of Transcriptome and Antigen Receptor Repertoire in B and T Cells. Frontiers in immunology 2020 (PMID 32194545)
